Organism: Homo sapiens
Source: Harmonizome dataset TISSUES Text-mining Tissue Protein Expression Evidence Scores
Set type: tissue
Association: protein-tissue associations from automated text-mining of biomedical literature
Measurement: association by text-mining

Genes (87):
- PCK2 (phosphoenolpyruvate carboxykinase 2, mitochondrial)
- PCK1 (phosphoenolpyruvate carboxykinase 1)
- GLDC (glycine decarboxylase)
- GPR152 (G protein-coupled receptor 152)
- ME1 (malic enzyme 1)
- PGP (phosphoglycolate phosphatase)
- ME2 (malic enzyme 2)
- MDH2 (malate dehydrogenase 2)
- ME3 (malic enzyme 3)
- MDH1 (malate dehydrogenase 1)
- PAPSS1 (3'-phosphoadenosine 5'-phosphosulfate synthase 1)
- SLC25A16 (solute carrier family 25 member 16)
- PFDN2 (prefoldin subunit 2)
- HAO2 (hydroxyacid oxidase 2)
- HAO1 (hydroxyacid oxidase 1)
- FBP1 (fructose-bisphosphatase 1)
- DECR1 (2,4-dienoyl-CoA reductase 1)
- GLUL (glutamate-ammonia ligase)
- GUSB (glucuronidase beta)
- TWF2 (twinfilin actin binding protein 2)
- CTU2 (cytosolic thiouridylase subunit 2)
- TRMT1 (tRNA methyltransferase 1)
- ALLC (allantoicase)
- AMT (aminomethyltransferase)
- CYP26A1 (cytochrome P450 family 26 subfamily A member 1)
- FBP2 (fructose-bisphosphatase 2)
- NETO2 (neuropilin and tolloid like 2)
- STPG1 (sperm tail PG-rich repeat containing 1)
- EIF3E (eukaryotic translation initiation factor 3 subunit E)
- PAPSS2 (3'-phosphoadenosine 5'-phosphosulfate synthase 2)
- UGP2 (UDP-glucose pyrophosphorylase 2)
- SHMT2 (serine hydroxymethyltransferase 2)
- SLK (STE20 like kinase)
- SLC30A1 (solute carrier family 30 member 1)
- SLC30A5 (solute carrier family 30 member 5)
- MGAM (maltase-glucoamylase)
- GOT1L1 (glutamic-oxaloacetic transaminase 1 like 1)
- PYGB (glycogen phosphorylase B)
- PYGL (glycogen phosphorylase L)
- RPE (ribulose-5-phosphate-3-epimerase)
- PYGM (glycogen phosphorylase, muscle associated)
- RPL29 (ribosomal protein L29)
- SHMT1 (serine hydroxymethyltransferase 1)
- HTATIP2 (HIV-1 Tat interactive protein 2)
- GOT1 (glutamic-oxaloacetic transaminase 1)
- LSM4 (LSM4 homolog, U6 small nuclear RNA and mRNA degradation associated)
- RPIA (ribose 5-phosphate isomerase A)
- GOT2 (glutamic-oxaloacetic transaminase 2)
- GLUD2 (glutamate dehydrogenase 2)
- FDXR (ferredoxin reductase)
- CTSA (cathepsin A)
- GSR (glutathione-disulfide reductase)
- FH (fumarate hydratase)
- ATP5PO (ATP synthase peripheral stalk subunit OSCP)
- ACACB (acetyl-CoA carboxylase beta)
- NDUFA1 (NADH:ubiquinone oxidoreductase subunit A1)
- BAK1 (BCL2 antagonist/killer 1)
- GLUD1 (glutamate dehydrogenase 1)
- TXN (thioredoxin)
- ACO1 (aconitase 1)
- SLC25A20 (solute carrier family 25 member 20)
- CAT (catalase)
- TAF8 (TATA-box binding protein associated factor 8)
- CRYGD (crystallin gamma D)
- ADH1A (alcohol dehydrogenase 1A (class I), alpha polypeptide)
- PGD (phosphogluconate dehydrogenase)
- ASNS (asparagine synthetase (glutamine-hydrolyzing))
- DAND5 (DAN domain BMP antagonist family member 5)
- ACACA (acetyl-CoA carboxylase alpha)
- EFS (embryonal Fyn-associated substrate)
- TMPRSS15 (transmembrane serine protease 15)
- GP1BA (glycoprotein Ib platelet subunit alpha)
- SLC1A5 (solute carrier family 1 member 5)
- OSTC (oligosaccharyltransferase complex non-catalytic subunit)
- HMBS (hydroxymethylbilane synthase)
- GCLC (glutamate-cysteine ligase catalytic subunit)
- OGDH (oxoglutarate dehydrogenase)
- PNMA2 (PNMA family member 2)
- TBP (TATA-box binding protein)
- ACO2 (aconitase 2)
- GRN (granulin precursor)
- IVD (isovaleryl-CoA dehydrogenase)
- TGM1 (transglutaminase 1)
- KMT2A (lysine methyltransferase 2A)
- YY1 (YY1 transcription factor)
- PC (pyruvate carboxylase)
- GAPDH (glyceraldehyde-3-phosphate dehydrogenase)

Gene list: bundle sheath
Sheath of parenchyma or sclerenchyma cells surrounding the vascular bundles in leaves. (BRENDA Tissue and Enzyme Source Ontology, BTO_0000160)
